Organism: Mus musculus
Source: miEAA, miRTarBase mature

microRNAs (3):
mmu-miR-190a-5p mmu-miR-362-5p mmu-miR-15a-5p

microRNA set: Hnrnpa2b1
